Gene list: Msgn1
Organism: Mus musculus (genes given as human orthologs)
Source: Harmonizome dataset JASPAR Predicted Mouse Transcription Factor Targets 2025
Set type: transcription factor
Association: target gene-transcription factor associations predicted using known transcription factor binding site motifs
Measurement: association by computational motif search
Link: https://ncbi.nlm.nih.gov/gene/56184

Genes (2009):
PRAMEF7, VN1R5, DEFA6, SYCP3, KRTAP4-5, PRL, KRTAP4-3, SPIN2B, RBMY1D, OR5P2, OR8K3, EIF1AY, FBXW12, ZNF34, OR8G5, CD300LF, MAGEA10, MRGPRX1, CDC5L, IFNA7, KRTAP10-11, KLK1, SERPINB9, OR5B3, SSX4B,
ALYREF, SERPINA3, OR4C15, CLDN34, CYP3A5, SPOP, FPR2, OR2AG2, TAS2R14, CHIA, PCDHB5, OR10A3, ZNF429, MSANTD5, OR4A16, OR7E24, APOL3, CSTA, OR5AN1, RDH16, OR14A2, NLRP4, PRSS2, OR10AD1, OR4C46,
FAM9B, GZMB, SPATA31F1, OR7G1, OBP2B, OR7G2, H2AL3, CES1, REG1B, KLRC1, AOC1, OR8H3, KRTAP16-1, CLEC2D, SULT2A1, OAS1, LY6S, OR5T2, ZNF780A, OR5AL1, H4C15, SIRPB1, AADACL4, OR5B12, LTBP3,
H2BC13, ENO1, SERPINB6, OR2Y1, OR8K5, RNASE3, MAGEB6, POTEA, SENP2, OR4X2, ECI2, OR2H1, CYP27B1, PCDHB4, VN1R4, ADH7, SLC22A9, H2AB2, GSDMA, OR5AC2, OR8D2, OR10AG1, SLC37A1, ANG, PLPPR2,
TRIM5, PTGS1, OR5P3, NLRP9, SERPINB1, SH2D1A, OR14C36, HACL2, TRIM26, OR2T5, OR10G9, CD209, OR5D18, KRTAP4-12, TAS2R10, HSD3B1, OR56B2, ASCL4, CD200R1, KRTAP3-3, DEFB132, OPRM1, PHF11, KRT6C, ZNF233,
TP53RK, ERH, TC2N, MUC13, STK24, ASDURF, PORCN, OR4D10, DNASE1, STK4, RDH11, CLEC4C, RNF7, MED12, SPATA17, KRTAP27-1, OR10H2, CES2, DDX18, OR4C45, RCAN1, OR4B1, ZFP37, OR2D2, OR56B1,
CCL27, BHMT, PZP, GSDMC, HAVCR1, SESN3, OR7D4, OR4F17, LCP2, SCAF1, OR6C1, SULT6B1, ZNF845, DYNLRB1, KRTAP13-3, SPAG6, TMT1A, KATNB1, DYNLT1, LANCL1, CYP2A7, USP11, DNAH7, SLCO1C1, LRRC18,
CASP9, SPMAP2, NTRK2, VWA5B2, OR10A2, VAT1L, EIF4A3, GLMN, WDR20, IARS1, RNF138, DTD1, OR5K3, SNRPD2, EXOC2, MS4A4E, DCAF8L1, AP2M1, GSDMD, ISL1, OR56B4, ZNF558, MBD3L1, LOC107987479, DESI2,
RPL29, STYK1, FMR1, NDP, SAP30BP, RECQL5, P2RY4, KY, P4HA2, RBMX2, OPN1MW3, MIA3, DMTF1, RBM19, DHRS7C, METAP2, TLR1, CEACAM21, SPINK8, ZNF358, CCSER1, SMIM26, DNAJB4, RSBN1L, TBC1D21,
OR10Q1, PTGES2, ATRIP, CACNG3, OBSCN, SPAM1, IQGAP1, PM20D1, SPAAR, TTC23, ZNF561, LAMA4, MYH8, HEPHL1, CYP4F8, NMUR1, TEX44, PROSER3, LDB3, LPAR4, CPA4, DDX59-AS1, SLCO1A2, ALPP, ENTPD7,
SYP, POLR3K, ABHD16A, FLG, CD34, OR56A4, SH2D6, TAS2R13, NDC1, PRDX5, CS, OR8G3, KLRB1, KNG1, PHYHIPL, MPEG1, KRTAP4-1, GBP2, MS4A18, PHGDH, USP30, OR5D3, MAP3K15, OR51V1, DACT3,
TMA16, DEFB4B, PNKD, SIAH1, BCL11B, RSU1, OR51F1, RPL35, PIK3R6, TEX51, SLC25A41, CDH2, LIPG, PASD1, OR5M3, NDUFB8, SND1, GDAP1L1, SERPINA1, OR5T3, SCN11A, OR10G2, OR13F1, MPP3, GLYAT,
OR10P1, AWAT1, TSNAX-DT, WBP1, MACC1, DEFB128, TAC4, FEM1C, RAB29, FUOM, SYPL1, NAIF1, UGT1A7, SUSD1, OR2AJ1, S100A9, SLC22A13, OR2AK2, ARHGEF12, CA1, OR7A17, ADAP2, HAMP, SEPSECS, FMR1NB,
KCTD11, DPEP3, OR52N2, TLR3, PDCD1LG2, PRR23B, CNTNAP2, PCDHGA6, OR11H4, CCL21, VWA2, DNAJB13, MMP12, SLC6A8, ITPRID1, TCEA1, PAM16, SPARCL1, A3GALT2, SMC4, IFT80, TNFAIP8L2-SCNM1, LYSMD1, NUP205, IFT43,
SPINK4, CNOT7, THSD8, SLC52A3, PRKCQ, PITHD1, CES3, GBP4, NUBP2, PIGQ, NHLRC4, RASSF6, SUMO2, DNAAF6, CHODL, SLX4, AKAP12, ENDOG, DNMT3A, CRYGA, ZPLD1, RCL1, ATG2A, FRK, CPB1,
OR8D1, TMEM52, LZTFL1, DSG1, NNT, SLC27A4, TOX2, TRAF3, MRPL30, ANKRD2, TAS2R40, GALP, AREG, FAM110A, OR1A2, KIF4B, SERPINB12, OR2F2, OR52E5, SPINK13, PSME1, OR8S1, MMP28, RBM22, TREH,
CRYGS, YPEL1, ST6GAL2, LYZL6, FGFR1, SEPTIN6, NDUFB10, SH2D4A, P2RX7, ACOT1, CCNDBP1, PDHX, OR52J3, CERS1, CES4A, TCEAL1, TAS2R4, SPATA13, BBS10, RAMAC, MAEA, KCTD17, NT5DC1, INKA2, NDUFAB1,
RCBTB1, AGPS, PMPCB, TMEM52B, PDCL3, TRIM16, NPRL3, EGFL7, SNX27, NDUFB11, GBP6, GIGYF2, ACOX2, CDK10, PSRC1, SLC22A6, PEX2, OLFM4, ATAT1, MSANTD3, KCNS3, HMGCL, TENM4, CRYBG2, HSPB6,
NFS1, ROMO1, HGH1, QPCTL, SCGB3A2, SLC11A1, CXCR2, B3GNT4, C1R, DPH3, PHKA2, CLEC16A, DZIP3, CIP2A, ADAT2, TTR, KRTAP5-2, ZIK1, HDHD3, TMPRSS11F, GSTM1, KLHDC1, BTG2, POU6F2, DNAJC5,
TMEFF2, HEATR3, CBR1, NANOS3, PATJ, FBXL22, MRPS2, TAMM41, OR2T7, DUSP9, ARMCX1, RAB3C, ZMYND15, GIMAP5, TP53INP2, NVL, OR5H15, ARTN, FICD, NUDT14, GPER1, C1S, SLC29A4, SLFN12L, BRPF3,
SGO2, ORMDL2, MMP1, TMEM63C, NXPH1, ATP5PD, TAS2R46, GPN1, CCL8, SLC34A3, SRRM2, PIKFYVE, CSE1L, DCUN1D1, RBM8A, GFAP, ATXN7L3B, CD59, NIFK, NR4A2, CIROZ, ANKRD37, SLC10A2, PCDHA5, SYNPO2,
CCL24, REC114, CALU, COX16, RTL8C, SRGAP1, UBE2S, TBC1D19, OR12D3, C1D, PARP9, CXCR5, OR4D11, MNDA, KCTD18, ATP11C, POLGARF, NIPAL2, PCDH11Y, PPP1R9B, CNTROB, AKR1B10, SLC48A1, SP9, LCAT,
CXCL16, CFAP299, ARMCX5-GPRASP2, LRGUK, INCA1, ANO3, LRRTM4, PEX39, LYNX1, SMIM44, MYL6B, PDPK1, TTF2, SLC25A52, ERVFRD-1, CLNK, TTYH1, PGGHG, PLSCR4, UBA7, RBP7, NME6, MRO, HACD2, SLFN5,
TWNK, DUSP28, SERPINE2, PIGN, DNAJC28, COLEC11, CHRNA1, CCL23, TCL1B, PPP1R16B, NDUFA3, ALG1, COL6A1, MYH6, MROH1, CXXC1, CCNI, RHOG, NT5C3A, GOLT1A, APOF, OR4C3, TINAGL1, TTLL9, FAM151B,
EID2B, OR13A1, MTHFD1L, MAP1LC3A, OR4N5, IMPG2, MPC1L, REEP4, SPTSSB, PRLH, DIRAS1, OR6C6, TMEM69, TOMM20L, EDA2R, HSPB3, CLN8, OCA2, GPATCH2, NFKBIL1, KRT40, SERPINB3, MAP3K12, VPS72, CDCP2,
TCTA, SLC7A6OS, RHOA, DTNA, PRMT7, AGGF1, SLCO6A1, PCTP, SAPCD2, OR2B6, CNOT10, TMEM231, OR5M1, DPH7, N4BP2L1, PGAP1, TMPRSS11A, PPP4R3C, OSBPL6, SACK1A, BUB1B-PAK6, KCNAB1, TOGARAM2, SPATA31A1, PLA2G6,
ARHGAP18, TNPO2, PPID, PCDHA9, NFILZ, THAP1, TOP1, SAMD4B, GPR157, APOA1, NOP10, FRRS1, PITRM1, DNAH14, OR5V1, CHPF2, CCDC187, CXXC5, NAA25, UCHL1, FXYD4, EMC2, MAP2K5-DT, LEPROT, TMEM156,
SPAG17, CHLSN, DNASE1L1, HCAR3, HMX2, SRGAP2, CBX5, EXOSC5, BCKDHA, PARP11, HIRIP3, KCTD20, CC2D2A, FABP9, ARPC5L, LPAR6, PPP1R27, SEMA3A, ARPC2, HLA-DRB5, BCL9L, FHIP1A, CYTH4, CDRT4, ADCK5,
PEX7, MYBPC1, CHEK2, ANGEL1, KLHL40, CD302, PLAC1, PNO1, DIP2C, SLC30A8, SYCE1, HBQ1, MMACHC, CEP135, BRIP1, LRRC66, ENTHD1, BCHE, WASL-DT, OR7G3, OR3A1, SELENBP1, PNOC, CAMSAP2, OR5K2,
PLPPR3, DCAF1, HOXD4, HOXD3, ITGAX, KIF19, OR9K2, HNRNPC, HEY1, DCTN3, IQCC, MSH3, NRROS, DPEP2, GIMAP6, TMIGD1, TRAPPC11, RWDD4, KTN1, COL9A2, PRDM5, ACTR3B, OR4D6, CD47, LAIR1,
ARL13B, TMEM208, GRN, SELENOI, PCDHA4, UNC93A, GHRL, RAD23A, CDON, VCL, SFXN3, RNASEH1, DHRS2, OR56A3, KIF3A, PRR33, DCAF8, SZRD1, MYDGF, MRPS14, CEP120, CDC34, IGF2R, FHL5, ANKRD34B,
PRIM1, TET3, EIF4E1B, PTPRH, PRDX2, HAUS7, ANP32E, RHBG, SPMIP2, AGK, CHRNA5, PHKG1, UBR1, GFUS, S100A5, HNRNPL, OR11H7, TGIF2LY, CLPTM1L, NHSL3, EPHA2, PEAK1, DENND6A, BUB1B, CNTN1,
CD55, IL17RE, NDUFAF4, GCC1, PRPF39, TMEM230, NDUFS5, ECT2, MED24, CCDC14, PCBP4, TPH1, SPRY1, UCHL3, PRSS12, TTC3, GAL3ST1, YBEY, MCM3AP, ANKS1A, RPP25, REP15, PGK1, CCDC34, DDX4,
RBM7, SLC5A2, VPS37C, RIPPLY1, PTPRZ1, SLC25A27, SNX7, UGT1A6, MATN1, SMIM5, CLCF1, C8B, PTPN5, SPEF2, NDUFAF3, EXPH5, TMSB10, TLR6, RNF26, NPDC1, CAPN1, LRRIQ4, EVA1C, OVOL3, HMGCS2,
GYG1, GPC5, SEMA3F, OR13C8, PIANP, BRMS1L, AURKC, RNF145, IL11RA, CHRNA9, GHITM, CAMKMT, PREPL, MITD1, ARAP1, IL23R, SPNS1, SLC25A21, SDC3, HOXB3, SCAP, HGD, OR10S1, SLC5A4, PLEKHA1,
CRISP3, XRCC5, CKS2, NDUFA9, SRMS, HLA-DOA, CASP2, VSNL1, RNASE1, GLT8D2, VWA3A, AKNAD1, RNF146, CLEC9A, PRR9, CYTIP, GLYR1, DMWD, MTFMT, SPDEF, GPR21, FNDC8, ITGB7, SHD, STARD3,
GREP1, LCN8, SLC1A7, VEGFD, GIMAP1, GPR37, FCMR, SERPINA9, AGTPBP1, NAA35, PHETA1, CCDC78, ZNF354C, TINAG, GNMT, ZFAND4, ARL5A, TFPI, RNF39, FUBP1, TPGS1, LYN, EEF1AKMT4-ECE2, DNAJC18, EXOSC10,
NTSR2, AP2B1, LRFN1, DDO, ART5, SYVN1, RNFT2, DDX27, SPRING1, MYL3, VAC14, RNF44, CPNE2, ZFP82, CYLC1, SLC16A5, RBM4, ARHGAP12, KRTAP3-1, BAZ1A, SYCE1L, TREM2, CRISPLD1, ARSJ, PPM1K,
SRARP, GTF2H4, SGCA, TREML2, ZMYM1, TRPM5, TTC6, GALNT11, KCTD4, MMP21, ADD1, JKAMP, ALDH3B2, FER1L5, GRK1, CYP2J2, RGL3, CSRP1, ATP1A4, KAT2A, GPR142, TENT4B, GTF3C5, KCNA4, SIPA1L1,
ATP6V1H, RGS20, MEI4, LRTM3, RAB8A, NKX6-3, PTPRC, TNMD, FRMD7, DUOX1, CDHR1, DNAJC25, PCDHGB6, FBLL1, FCAMR, IL17F, DDTL, CARTPT, OCRL, B4GALT7, ATP6V1F, CYSTM1, SPATA18, TG, UQCRB,
FSCN3, OR4K15, ICOS, ST20-MTHFS, STIM2, PAPPA, FAM222B, INTS14, VPS28, TBC1D12, VEPH1, LSAMP, NDUFC1, GLUL, SNAPC2, SERPINI2, SPAG4, FAM169A, OR4D1, MRPS25, ZNF212, CRX, SLC67A1, PRSS57, CELA1,
SLC35A5, ATG3, FAM240B, CLEC1A, ADAM28, PLEKHS1, SUN1, TOPBP1, LRRC39, HOXA4, TULP3, CCT6B, PAX2, RHOXF1, NLRP1, OLIG3, GPR151, MTCH2, KRTAP8-1, RHOJ, NQO1, ZMYM6, MATCAP1, CHD9NB, C2CD5,
SMUG1, KLHL26, ACTL10, LRRIQ3, OR5K4, FPGT, KHDC1L, POLR1A, CCDC126, OR13C3, AKIP1, DENND2B, RPL32, SIRAL2, TNNI3, OR52B6, LOXL4, KRT32, PHC3, FAM110B, SMPD3, RGS11, SNRPF, NMT1, DCAKD,
MANBA, MIS18BP1, UBE2Q2, ASB18, CYYR1, GPR171, MFHAS1, PTDSS2, LILRB5, PCDHA3, CRYGN, NPLOC4, DGAT2L6, WNT16, MAPK8, SLAMF9, CDK5RAP1, DYNC1I2, DDR2, GK5, ALKBH8, TROAP, LOC124905743, FASN, WFS1,
MYH3, HAPLN4, FGFR4, POF1B, SNAPC3, MKI67, SERPINB7, BCL2L15, GABRR3, CDH15, RNLS, NUDT19, TAF1A, RNASEH2A, LZTR1, SIGLECL1, MSRA, LEFTY1, GCGR, KLHL24, LRRC31, OR4X1, LDHD, SP3, NOVA2,
ZBTB48, PWWP2A, NOP14, ATL3, KCNK1, CNTRL, NPHP4, OR11L1, CHD7, OR4C12, BAZ2A, CNOT6L, TOMM34, TEKTIP1, LEO1, TNP2, ANTXRL, GRPEL2, DNASE2, BCL7B, UBE2Z, CD207, LRP5, PCDHGB5, MS4A8,
RHOC, CCDC57, RAB5C, CCM2, PCDHGB7, ANKRD40CL, TNRC6A, E2F6, PLCXD3, CXADR, CFAP97D1, LCN10, DNAJC30, RUNX1T1, C5, CLDN18, ARHGAP28, SLC27A5, WLS, BAALC, HRNR, FABP4, E4F1, PGP, ANAPC7,
MLXIPL, CDKN3, SMARCB1, SLC9A1, DUSP18, ITCH, POLG2, NLRC5, SNTN, POMC, FCGR2C, AIG1, SLC25A37, LAMTOR3, FSTL4, KAT7, ELMO2, SPAG16, SHOC1, CTSB, CHL1, NIPSNAP3A, NAT8, GRAMD4, PAPSS2,
CCDC30, ADH6, SRP19, FMNL3, RRP7A, LACTBL1, ZPBP, MBNL1, SLC11A2, LFNG, TELO2, SFPQ, CDCA4, EFCAB8, MYO1E, OR8A1, HESX1, ZFPM2, MICALL2, PNMA8A, OR4F29, CFC1B, PMIS2, ADRA2A, CYP17A1,
ANAPC5, TCF7L2, UPK1B, LIMS3, CEP41, EML1, DEGS1, PTPN6, SOX30, GRM5, FBXL15, ARMH2, PATE4, TMC1, LYVE1, OSBPL1A, ZKSCAN8, PEX12, TGIF2, ADIPOQ, ZEB2, GANAB, ANO7, SIN3A, SMIM29,
H2AC4, MILR1, UTP25, MRPS35, BPIFC, SNRNP200, FAM110D, EHD1, SCGB1D1, TIMELESS, ZNF274, FN1, SDCBP, TIGD3, RBFOX2, OXCT1, KIN, OR10X1, ATP5F1C, LRRC3B, RNF103-CHMP3, EPB41L5, SPZ1, GADD45GIP1, CUZD1,
NUP210L, AUNIP, MRPS18A, ACCS, RELCH, SFXN1, APOA4, SPOCK3, OR52R1, CLDN14, OR2L13, ALG2, TKTL2, OR5D14, ADAM21, SRSF7, FOLR2, ITFG2, IL5RA, ACER2, GNE, XIRP2, FFAR3, FBF1, SLC9A5,
BPIFA1, KIF26A, SLTM, GRIPAP1, INTS12, LIX1, CD180, ARHGEF25, ZYG11B, SLF2, SMIM35, RPL36AL, GEMIN4, EFCAB7, TRAPPC5, TAAR1, ITIH2, CNRIP1, MUC20, EFNA4, CRLF2, DSCAML1, MRPS26, SEC24D, ARHGEF16,
TYW5, UTP14C, TSPYL4, AMOTL1, MAB21L1, SERPINB13, ADAT3, FAAP20, RDH5, CAV2, OR2J2, SLC6A7, BRS3, RAB11FIP3, SHROOM1, TMEM106A, DOK7, SRD5A3, SLC25A31, FAF2, DDX59, OR9I1, IRAG2, NDFIP1, RNF141,
BSDC1, RMI1, PREX2, ELMOD2, PNLIPRP2, FBXO15, FAM236B, BUD13, TFEC, SLC25A2, OR10Z1, NXF2, LUC7L3, SERBP1, ALDH7A1, GBE1, SLC8A1, ALX1, YEATS4, OR6B3, IGSF6, CHCHD10, SAAL1, PCGF2, PID1,
APCS, MTTP, SRCIN1, COLQ, P2RX6, UNC5C, TBC1D30, GRID2IP, SUB1, CARD6, CFAP90, AP5S1, OR10C1, CLIC6, PPP4R1, GABPB2, ARMC12, EMB, PRPH2, RTN2, CNOT2, HSPA12B, PCNX1, LY9, SGMS1,
ATP13A3, INF2, GRIA2, DEFB136, MCRIP1, FAM3D, PPARGC1A, QSOX2, TRIM6-TRIM34, PPARA, KCTD2, RAP2B, MOB1A, MTHFD2, NAT14, WAC, ZBTB20, CRYBB3, GARIN1A, TCIRG1, ZDHHC15, PCDHGA5, FARSA, ETV3, MTRF1L,
SLC35F5, HOOK2, OR4E2, GLIPR1L1, STK35, WBP2NL, VDAC1, CDCA5, CDH19, RPF1, SPATA31H1, APBA2, IDI2, BCO1, COPZ2, PTCH2, POFUT2, IL1RN, PHACTR4, COX10, TSTD1, ADGRG2, FAM110C, GABRA6, FBP1,
TIMM50, JTB, ANP32B, SETD2, TACO1, REEP1, STRIP2, OR6B1, EID1, DIPK1C, LYRM1, CYBB, GMNN, AARS2, IL33R, SLC29A2, GALNT5, OAS2, ING3, DEFB130B, ERCC6, OR6C74, ODF1, AMMECR1L, TREX1,
HCK, HLA-DMA, DNAJC5B, DEFB118, STRADA, RELA, PPP1R3A, UPK2, MUC5AC, XKR9, CYP2F1, PDSS2, ABHD4, DAD1, SLC14A2, SLC23A1, PPAN-P2RY11, LRRC49, SLC10A6, EI24, WFDC11, ZNF775, DOK6, NOM1, OR5A1,
PPP1R2B, SLC9C2, TREML1, ARHGAP9, DNAAF19, NRIP2, ASPA, PCDHB16, SPATA22, L3MBTL1, ATG16L1, FUCA1, MLLT10, CELA3A, SOHLH1, CLDN5, IL25, SYNJ1, TRIM69, COL28A1, LPXN, TBC1D22B, GLIPR1L2, SHCBP1L, HIP1R,
MSN, FSHB, UBQLNL, PROC, CALCOCO2, SLCO3A1, DCP2, SNAPC5, MRPL13, JUP, OR51I2, PDLIM1, COMMD8, GDPD3, CTAG1B, PRKAR1A, LDAH, CCR1, PPM1F, AFDN, GNRHR, SF3B3, COG4, POLN, TMEM102,
IHO1, IFITM5, DUSP12, RETNLB, ARMCX2, GAS2, TYR, ATF6B, GCNT1, FBXO46, L1TD1, TMEM62, RNF133, TAF5, TARS1, DPP4, GALT, HBZ, HSD17B13, LOC390937, ABI3BP, DNMT3L, F3, NCAPG, KCNH5,
PLSCR1, CCNG2, TCP11X1, SPTY2D1, PKM, EMC9, RLBP1, CMTM2, SLC2A7, NOPCHAP1, SCRN1, OR2W3, SACK1G, ANTKMT, MRPL49, FOXG1, IFI44L, ACTN2, TECRL, ZNF608, SRCAP, CPA6, TTC5, KRT75, KCNH8,
PAX5, ZBTB14, RNF125, SERPINA6, SEC16B, GPC3, SOSTDC1, PLD4, ELOF1, GSX1, HAT1, METTL17, CDC37L1, BEND7, USP40, ZFP92, ORAI1, LMO3, KLF17, GP6, SUN5, FBLN5, HDHD5, SLC5A9, COPZ1,
FREY1, DCAF12, ZNF605, MYO15B, ZRANB2, PRCC, SLC2A1, KPNA2, RALY, OR52P1, MTIF3, SCYL3, ANGPT1, WDR64, ZXDC, MEAK7, PARD3, PRR30, PPP2R5C, NME1, LURAP1L, GJD2, NCAM1, CCDC6, HECTD3,
MBIP, OR1J4, KCNC1, TRIQK, LAMB3, NNMT, AIDA, ZNF25, RPRML, OR8U1, OR1J1, ZAR1L, PCBD2, MPZL3, TMX4, MED9, SHF, ZSWIM8, SPATA46, OR51Q1, NEUROG3, TPSB2, HINT3, TNNT3, AKAP9,
UCMA, HAPSTR1, LOC112694756, MYCN, TNRC6B, MGST3, CRYGB, MORN3, SH2D1B, CDH8, ACAD9, SCN3A, MBL2, SPIB, MSMB, ACSF2, CD40LG, GLT1D1, DDIT3, NLRC4, PDILT, RBM47, ZNF345, MUC6, MZT2B,
GALNT18, OR6A2, HSF2, SOAT2, TRAPPC6A, SUCNR1, MST1R, BLOC1S3, IL36A, GATD3, COL19A1, ACOD1, POLRMT, EHBP1, PTPRA, KLHL15, IP6K3, KCTD5, CD3D, MS4A12, CRIPTO3, SATB2, FBXO38, RUVBL2, PCDHGA7,
TAF7L, REPS2, DEPDC1, C1QC, SEMG2, CLN3, FMO1, OR2W1, PROS1, TTC9B, HPSE2, RPRD2, USP7, KLHL13, SALL4, DNAH2, GLS2, FAM167B, DNAJA3, VASN, BRAT1, TGDS, MCC, GADL1, PIM3,
DCTD, CWF19L2, CUL1, GATA2, SKA1, LRRFIP2, APH1B, ESR1, MED27, EHMT2, CHIC1, HOXA3, COPG1, FAM185A, TRIM42, CLYBL, PIP5K1C, STRIT1, MAPK1IP1L, MYEF2, PLA2G2F, FHIT, SUSD4, NLGN1, TAAR8,
FLNB, RPUSD4, SLC44A1, HDAC4, OR4C5, OR51M1, POSTN, SCPEP1, ALKBH1, SLIRP, LRRC17, HAPLN2, ACTR6, DEXI, CEP78, YIPF4, KRABD3, PRKAG1, VAV1, TEX47, SLC25A23, DCST2, HAP1, CDCA8, NOL4,
OR6F1, SFT2D1, POPDC1, MRS2, CRTC2, TAF12, LY6L, FCGR1A, RIMOC1, F2RL3, ADGRG6, FBXO43, FNDC9, HINT1, CRBN, SLC28A1, HAPLN3, VARS1, SGMS2, KLC3, MRPL41, NFE2L1, ZNF143, ANXA4, NLGN3,
CHCHD1, TCP10L, CPXCR1, WTAP, BBS1, PABPC3, FYCO1, SENP1, USP24, PIGF, ZNF570, ZFHX3, LAD1, DDOST, TTC28, GARIN3, NECAP2, TOMM7, TIMCC, GPR82, SLC49A3, ALDH18A1, SLC12A9, NPPA, ACADVL,
EPB41L2, NAA60, CMC4, ARL5B, MOSMO, AMER3, CLEC2L, STYX, JADE1, DYNC2I2, FANCI, OR52N1, MRPL40, PAQR8, GIGYF1, SCIMP, NUDT21, DQX1, EIF3K, MAP4K1, MSGN1, IFT27, SAMD7, RANBP10, TCOF1,
KLK12, PLOD1, IL22, BAHCC1, HDAC10, DDX17, OTOG, NIBAN1, ZFPM1, GNB3, PCDHGA12, CTNNB1, RPAIN, NUP88, MFF, HEPACAM2, VPS50, ASCC2, SOS2, DAPK3, ZDHHC19, PCNT, PCBD1, TMPRSS11D, CCDC146,
UCP2, ERICH3, MAGI3, SLC34A1, POC5, PAK1IP1, CFAP161, COPS6, AXIN1, ERMARD, DYNLT2, MBOAT1, AARSD1, KIF3B, ITGB5, PRP4K, ALG6, OR4C11, BBS5, MYBL2, CCNL2, AS3MT, WDR59, BEND6, GAST,
IL9, GSTP1, ATG14, UBIAD1, SOX6, PKNOX1, EMCN, HSPA5, CCNB3, GAB3, ZNF260, MS4A14, FLACC1, SNRPA1, VWA5A, CSTB, KLHL27, DEFB129, TRIM10, TFE3, CARD14, SELENOP, MIER3, ELP2, S100A2,
SLC26A7, RINL, OR10G6, ZNF593OS, RAB21, PCDHB3, ROBO4, GALNTL6, ZDHHC24, PLD3, NDEL1, PSMD12, TLE2, ODAD4, SPATC1L, PGM2L1, LY6G5B, CRTAC1, DDX55, PABIR2, AGO1, CMKLR1, SMIM10L1, SLAMF1, SEPHS1,
UBE2G2, RASGEF1A, PCDHGA9, CSN1S1, TAS2R1, LIX1L, MMP3, ISCA1, HS3ST3A1, SLCO1B1, TIFAB, NCF2, PNRC1, FAM240A, ATP10D, MSANTD4, CPLANE2, RTF2, IL12RB2, TCAF1, ALDH1A1, DLL1, PROK1, MCM3, CST9L,
SPRR3, CTDP1, TLDC2, EEPD1, PAPOLG, TSPAN31, SMCO2, ITGB6, GIMAP8
